Gene set: MP_DECREASED_HEART_VENTRICLE_SIZE
Species: Mus musculus
Database: MSigDB 2026.2.Mm, Mammalian Phenotype Ontology
Description: reduced average size of one or both heart ventricles compared to the average for a particular population
Exact source: MP:0031544

Members (52):
Ptcd1, Dnah5, Hilpda, Ift172, Sinhcaf, Adgrl2, Cfc1, Ascc2, Sap130, Fbxo22, 5430431A17Rik, Hhex, Nek8, Tmem67, Has2, Stk39, Klk1, Sc5d, Flna, Eftud2, Fam120b, Gbe1, Nipbl, Fitm2, Mapk7,
Dusp8, Agtr2, Sec13, Baiap2, Wnt5a, Lmna, Ppp1r12b, Nkx2-5, Atcayos, Mmp21, Hspb7, Terc, Cntrl, Cela2a, Dnah11, Foxh1, Tlr2, Hand2, Mmachc, Pitx2, Slit2, Cox14, Hdnr, Scube3, Emc4,
Foxm1, Fgfr2
